Transcription factor: MAFG (MAF bZIP transcription factor G)
Species: Homo sapiens
Database: ChEA3 tissue library, osteoblast
Content: genes co-expressed with the factor in samples of this tissue

Co-expressed genes (300):
OSGIN1, TRIM16, SRXN1, KRT8P12, ARL4C, UBN1, RP11-443P15.2, MSC, MMP14, ENOX1, TMBIM1, PPP1R15A, SLC38A7, SCAMP3, SH3PXD2B, BSDC1, HMGXB3, MIEF1, TRIM16L, CD276, LRP8, ZDHHC5, ANO5, TSPAN7, PTGDR,
RND3, TMEM250, CERS2, WNT5A, CHRNA9, TOLLIP, COL6A2, PWWP2B, KLHL21, COL6A1, CENPBD2P, KLF13, LORICRIN, SMAD7, POMT2, SLC22A23, TREML3P, CEMP1, IPO13, HSD3B2, M6PR, MON1B, GPAT4, RP11-281O15.7, ACVR1,
SH3KBP1, CHST1, CCR1, SLC61A1, IGSF8, ITGB3, NCS1, FAM78A, CSTB, VSTM4, TNFSF9, RPL23AP53, ABTB3, TXNRD1, ATG9A, LRRC8E, GCC1, RP4-730K3.3, LARP1, NAGLU, GPR68, MMP12, PAG1, DUSP6, CNNM4,
BPGM, RAB3IL1, RP11-160C18.4, STEAP3, TMEM185B, REP15, SH3GL1P3, UBE2QL1, HTR7, RAB7A, AXIN1, AC114814.2, MLPH, GADD45G, GPC1, P4HA3, TFE3, CHMP7, SLC16A6, ESRRA, HKDC1, HBEGF, CTSD, CENPBD1P, SPNS1,
PANX2, TOM1, PNMA1, NCDN, SEMA4C, ZNRF3, METTL13, KRTAP13-2, LIF, PLBD1, FZD8, ANKRD11, RP11-787D11.1, AP001425.14, EEIG1, OR5AU1, SLC27A4, HIRA, UAP1L1, SH3BP4, LAMP1, ZNF317, RPL7P53, DNAJB1, TTC4,
SQSTM1, FYN, TRIB1, DOLK, CYGB, CTD-2666L21.1, OTUD7A, ELFN1, SLC25A13, CTRB2, XKR8, STC2, NARS1, PITRM1, DIP2C, TGIF1, RASA3, HSPA1A, RPL21P13, LL0YNC03-29C1.1, STK32C, SLC35C1, B4GALNT1, RNH1, ZBTB7C,
CLIP2, BFAR, IGHMBP2, HSPA7, RP11-703I16.3, FRMD8, SNAI1, CDK20, HSPA6, CPEB1, TPRG1L, IL1RN, AC016831.5, AK4P6, OR4P1P, RP11-1094M14.1, RP11-266I3.8, RP11-3J11.1, RP11-497J7.1, RP11-640A1.4, RPL39P33, PSAP, CTC-260E6.2, IL18R1, MUL1,
BRIX1P1, KRTAP4-2, PSKH2, RP11-21G20.4, RPL35P2, RP11-75L1.2, SLC52A2, NHSL3, NTSR1, SLC1A5, SEPHS2, CYB561D1, TMEM115, KRTAP9-12P, MMP17, AC002075.3, RAB11FIP5, SH2B3, OPN1MW2, RIPPLY2, KDSR, HSPA9, RP11-1060J15.5, ATP6AP1, ADCY8,
RP11-410C4.1, FHOD1, RPS3AP15, RTL6, TMEM184B, BMP2, TSC22D1, HSPH1, B3GALT6, SLC15A4, BCL11B, PMP22, NDUFAF4P2, PGD, KRT8P23, AFF2, VPS26C, IL4R, HSPA1B, SLC7A5P1, SLIT2, ATXN7L3, CTSL, SPATA20P1, HYOU1,
ATP5MF-PTCD1, ADCK1, RP11-349G13.2, IL36R, CTC-429P9.4, CLN8, GCLM, SLC39A7, ZNF777, RP11-613E4.5, AKR1C1, SCAMP2, SSU72P6, FAM53B, EXTL3, TEX55, FTHL18P, SPRING1, AC055876.1, ARL8A, COL6A3, SMOX, TBC1D14, SPRYD3, PHOSPHO1,
CYMP, MORC2, SRPRA, AC006116.27, BICD2, CTD-2515C13.1, SLC31A2, GRIK4, KAT14, SLC7A11, SLC4A2, NTN1, KITLG, AC254952.1, CACNA1G, AC009313.2, ARL8B, JARID2, TFCP2, USP36, C1QL2, RAI2, RAPGEF1, TBC1D13, PEA15,
IFRD1, NANOGP4, UBE2Q1, NCLN, RDH8, MTF1, ZSCAN12P1, AC017104.4, DOK2, SLC66A1, SLC36A1, RRAGC, COPS7A, U47924.6, CH507-9B2.1, ADCY10, TALDO1, DUTP5, CTB-161J7.1, SLC39A14, VPS37C, SPART, APCDD1L, COL13A1, TSSK5P
